GO term: interleukin-11-mediated signaling pathway
Species: Macaca mulatta
Database: Gene Ontology annotations
Description: The series of molecular signals initiated by the binding of interleukin-11 to its receptor on the surface of a target cell, and ending with the regulation of a downstream cellular process, e.g. transcription.
Identifier: GO:0038154
Synonyms: IL-11-mediated signaling pathway; interleukin-11-mediated signalling pathway
Parent terms: is a cytokine-mediated signaling pathway
Aspect: biological process
Evidence codes: IEA electronic annotation

Genes annotated directly: involved in, IEA (4):
- A0A1D5QMG0
- IL6ST (interleukin 6 cytokine family signal transducer)
- JAK1 (Janus kinase 1)
- STAT3 (signal transducer and activator of transcription 3)
